# response to histamine

Organism: Homo sapiens
Source: Harmonizome dataset GO Biological Process Annotations 2015
Set type: biological process

Any process that results in a change in state or activity of a cell or an organism (in terms of movement, secretion, enzyme production, gene expression, etc.) as a result of a histamine stimulus. Histamine, the biogenic amine 2-(1H-imidazol-4-yl)ethanamine, is involved in local immune responses as well as regulating physiological function in the gut and acting as a neurotransmitter. (Gene Ontology, GO_0034776)

Genes (11):
- AOC1 (amine oxidase copper containing 1)
- DIAPH1 (diaphanous related formin 1)
- DRD2 (dopamine receptor D2)
- DRD3 (dopamine receptor D3)
- DRD4 (dopamine receptor D4)
- GABRA1 (gamma-aminobutyric acid type A receptor subunit alpha1)
- GABRB1 (gamma-aminobutyric acid type A receptor subunit beta1)
- GABRB2 (gamma-aminobutyric acid type A receptor subunit beta2)
- GABRB3 (gamma-aminobutyric acid type A receptor subunit beta3)
- GABRG2 (gamma-aminobutyric acid type A receptor subunit gamma2)
- HRH1 (histamine receptor H1)

Link: http://amigo.geneontology.org/amigo/term/GO:0034776
